# BRAF (B-Raf proto-oncogene, serine/threonine kinase)

Organism: Homo sapiens
Source: KEA3, The Kinase Library library
Content: substrates predicted from peptide-array kinase motifs

Predicted substrates (822):
SHC3 OGA CDC45 CD2AP PLN VCL RALY RPL18A NUDC INPPL1 PODXL PASD1 TERF2IP ANKS1A ZYX ACIN1 ZNF658 WASHC2C CCT7 ZNF845 ZNF668 XRCC5 HNRNPA2B1 UBAP1 PGRMC2
DENND1B PPP6R2 GEMIN8 AIFM1 RASAL3 MCM3 GZF1 CTDSPL2 NPFFR2 SCN5A SENP5 ZNF37A KCNQ1 ARHGEF26 COBLL1 ZMYM4 ZSCAN30 TCF25 SLITRK4 GPCPD1 TOPBP1 YY1 SYT7 ARMC1 SNX17
PPFIA1 ARHGDIA ABCC4 SMARCA4 ELP5 NBEAL2 PSMG2 RAB3A ZC3H8 GGA1 ZNF195 KCNJ3 BRMS1L SAMD9L MACROH2A2 RGPD6 RBM15 RBM6 ALDOB TPI1 CEP135 NCBP1 ZRANB2 SUCLG1 SCAF11
LPIN3 USP34 YWHAZ MTOR DDX50 FRYL WAPL STX12 COPA CLK4 MYOM1 ZNF286A CBFA2T2 ZFYVE28 ZNF311 C3AR1 OSBPL9 GAPDH RHBDF2 FLII CABLES1 NIPBL PTEN BIRC5 RUNX2
HSP90AA1 RNPC3 TXN GNL1 FANCB RC3H2 ZFP3 PCNT SEMA4D PRKDC TRIOBP SLC16A6 MARCHF7 DLC1 UVRAG FCGR2A SSX2IP STARD8 MRPS16 BRCA1 TCF20 TUBA1A ZBTB14 ABHD2 SPAST
PAG1 NUDT9 ARHGAP29 DCBLD2 L1CAM PSMB1 MAZ ZNF629 SLC30A1 PATJ ZC3H4 DIP2A BIVM-ERCC5 PRKD3 EEF1D VAMP5 OS9 ZNF7 PCGF2 GSTCD ZNF569 HNRNPA1 CDCA7L RBM15B COBL
PGAM5 SPECC1 SYNCRIP ZNF19 ZNF79 HUWE1 TRPM8 RAB8B MYO1F SLC12A4 POGZ POLR2E ZFP62 NAA15 SPP1 E2F7 TRIP12 TTN ZNF143 BLTP3B XIRP2 NOP56 SNW1 SACK1B RAB1A
WDR44 MRGBP SPEN IL13RA1 POF1B MIDEAS TANC1 UTP11 AKT1S1 CENPU ZKSCAN7 CTNND2 STARD13 ATP2A1 MYO9A SELENBP1 C2CD3 EEF1A1 ARVCF SMC3 ATAD2 BTK PRKD1 PPP1R13L HELB
GIT2 SHROOM4 BRF1 CTNND1 ZEB1 LTV1 TGFBR2 DRD1 SKP2 OSTF1 ECE1 SERPIND1 MDN1 GAB1 MARK3 PDCD11 SCARB2 MAP3K8 ODF2 CTNNA2 KPNA2 PDS5B MAP3K7 SRF PSMD1
MCM2 ADIPOR1 PIKFYVE ARPC5 KIDINS220 RAB10 RUBCN CLSPN DYNC1LI1 XRCC6 ZNF3 PHF14 TAF1L FNBP1L KIF7 SYBU CSPP1 STX17 STX7 GRAMD4 DCLRE1C CACYBP MAK16 IPO5 ZKSCAN8
ASH1L DIP2C FRS2 CCNY PKN1 PBXIP1 CTNNA1 ZNF574 P4HA1 DAB2 RAB35 PHLDB2 FAM117B ARFGEF3 LATS1 MOCS2 LIMCH1 MIGA2 PPP1R12C QSER1 ZNF639 GCLM ARMCX3 KIAA0930 LARP1
PHF6 GSR CDC25B SUGP1 NFKBIA RGPD8 RB1CC1 KANSL1 EPN3 PKP3 LARP6 SRPK2 HES5 TIRAP ZNF280C TVP23B AHDC1 CAMK2A ZNF234 RAB8A ADAR STRN CD84 MYCT1 SSH2
PAPOLG INTS13 EIF4G1 TVP23C RRP9 CDK5RAP2 ZAP70 MKI67 DENND1A CLDN23 PRRC2A EPS8 MAST4 PLEKHA6 G3BP1 PARK7 RELL1 KIAA1217 EMD PSMD11 NUCB2 STAT1 PKN3 MAP2 KCNJ5
PACS2 CEP350 BORCS6 GIT1 PACS1 PALM2AKAP2 PTPN6 ATR SCD MAP1A PRRC2C TMEM106B WWC2 SACK1F SLC9A1 MYH1 MTMR1 LRBA ZNF226 IRF3 OSBPL5 PFKFB3 EVL CDC6 STK4
GSDME MYO1C TREML1 EPB41L3 MTSS1 LEO1 PARVA YLPM1 HSPA4L FES APBB2 AKT1 CAVIN1 REST MAP3K11 ZC3H15 F9 TMEM123 MAP3K3 LSM1 CDCA8 EXOSC9 ESF1 TBC1D4 HDAC7
CCNH FCHO2 TRPC6 PKN2 PBK AHNAK HRC ZMYND8 PBRM1 POLR1G MYH7 NEDD4L MYH9 KMT2C ARHGAP32 CAMK2D MARK4 BUD13 CAVIN2 KANK2 DMTN ITGB1 ADRA1A DAAM2 TBC1D2B
SLC20A2 MIS18BP1 NOM1 SAPCD2 SLMAP MARK2 ZFP1 NAT10 ZNF614 PCF11 LDB3 RAD18 SON ZNF18 SPIDR DDHD1 PACSIN2 RAPH1 EIF3A CD7 TAX1BP1 KCNAB1 CCDC138 GABBR1 WDR20
TMCC1 DDX39B COL16A1 CLASRP HNRNPU SATB1 DNMBP TPMT PRPF31 YWHAG ZFY SLC43A2 SPTBN4 RANBP2 CCM2L ZNF384 CENPE SH3BP1 KDM5A ZNF660 SCAF8 CTTN ARK2N IRGQ FLNA
MTMR6 CTTNBP2NL CARD14 GDI2 RHBDD1 AMFR UTP14A SPIN1 ROCK2 SPAG5 PHC3 SYNRG WDR24 CDK13 SAFB2 SELENOF LARP7 SAMD4A IRF5 TOX4 SSRP1 SSH1 EIF4G3 TNS1 CBL
GRAMD2B PHF3 ARCN1 CAT HDGFL2 SF3A3 TUBA3C SURF2 CEP170B ESRRA ZNF552 EIF6 TUFM CAMKK1 BUB1B EVA1B TMEM119 EDF1 CLASP1 REPIN1 AKAP12 RETREG2 BDP1 TUBA1B ALMS1
MYCBP2 TMEM179B ITGB2 TRAPPC8 PARP4 BAZ1B EEF1A2 BYSL HMGCS1 SUMO2 SLC4A1 INCENP P2RX7 PLEC RAB3C STX18 KIF14 ENTR1 MAP1B STK26 REEP2 KCNK10 PRKRA BUB1 ETS1
RAB30 TUBA3D NASP ZSCAN31 MBD1 PLCG2 NCOR2 DOCK10 FRMD4A NHSL3 LAMB1 ZNF362 THRAP3 CENPC ABTB2 SETDB1 TNKS ZNF23 EIF4H ARHGAP10 HNRNPK PRDM2 FERMT1 KLF12 SFPQ
TUBA3E PTMA POLD2 USP42 IQSEC1 SASH3 MAP4K2 RPL15 GAK U2SURP KIF26B BAG3 FBXO43 ITGB3 CGN NABP2 ZNF24 GPATCH2L CCNT1 STXBP4 USP43 ATRX ADRA1D TBL1X RAB3B
PRKCD DOCK7 NEMF HNRNPUL1 PRDX1 CACNA2D4 RAB1B WIPF2 CRIM1 WASHC2A YAP1 MYO1E NOL8 MAD1L1 ABL1 CERS2 EIF5B PTK2 FRMD4B THSD1 ZNF460 KNOP1 MAP7 POP1 GLCCI1
SRC NCAPH2 ZSCAN12 RGPD5 PTPN12 ITPRID2 CCT4 EXPH5 STAG1 SCAMP2 COP1 ARHGAP21 CLK1 ENAH MED1 BBX CAPN2 RGPD3 RASGRP2 DDX20 DIDO1 RIOK1 KIAA1671 STOX2 ITGB5
PRR15 UBR5 MICAL3 HSF1 RELA TAF8 RAB3D ARHGEF17 TPD52L2 ZMYM3 DCTN1 GOT2 THOC2 RBM8A ERBIN SORBS2 HMBOX1 OXR1 CALD1 EIF4B SPTAN1 TARS1 ANKRD10 ITPR3 RAB13
SEMA6B C3 SLIRP CISD2 LIMA1 ATF7-NPFF FAM50B ZNF268 ZNF787 MDM4 SF3B2 BORA NEB TPX2 SCAMP4 PDZD8 LUZP1 PMS2 ARHGAP39 ABCA2 FBXO38 TNNI1 DBF4 NEK1 CPD
MET GAB2 CAMK2B PRPS2 SLC35A5 EPRS1 SLC2A13 VANGL1 LPAR1 PPP6R1 ZNF883 TBCC PNISR UNC45A TP53BP1 MAP4 MYO9B CDC27 ZNF106 WDHD1 ITFG2 FLNC HK1 MARK1 XRCC1
BCLAF1 PRKCQ PHF8 SAMD4B SERPINB5 TWIST1 PHF2 SCN8A TBC1D23 UTP14C MOSPD2 HELQ SLK ARHGAP18 STX4 TUBA1C SEC16A AFDN TRIM24 PKP4 BIRC6 CDR2L FBXW7 ARFIP1 ZNF518A
HYCC2 ITGB7 DDX27 TAF1 MON1A KCNAB2 HERC2 HCK ESPL1 TBC1D31 LCK RGPD4 NAP1L1 PLP1 ZDBF2 FUS HNF4A SGK2 CBR1 ERCC5 MPRIP ATG14 ZNF587 ROCK1 STK3
NEK3 SCEL RB1 TJP1 MAP3K20 TGS1 PSMG1 PGM1 VIM GAPVD1 RACGAP1 OBSCN KRT18 RIF1 ATF4 RPS28 ZNF397 COPS5 KANSL2 DMWD RASA1 RFC1 TTK NLRC4 BAP1
TEX2 RAB9A ZFX TAGLN ANKRD11 AKAP13 PLPP1 MPHOSPH8 ATF7 PARVB LMBRD1 TRIM44 SUDS3 EIF5 PDE3A NR3C1 PUS10 TSFM SETD2 AP3B1 PUS3 NANOG STK11 NPM1 SNX29
AMOT SLC23A2 PKP2 MFAP1 TAOK3 CA3 NUMA1 JMJD6 PCDH7 VASP FAM50A RANBP1 CHAMP1 FSIP2 DIP2B STAG2 HAUS6 PANK4 TAOK2 MYH2 PRPS1 PSEN2
